Organism: Danio rerio
Source: Alliance of Genome Resources disease annotations
Evidence codes: IEA electronic annotation

Associated genes (2):
- slc2a1b (solute carrier family 2 member 1b): implicated via orthology, IEA based on SLC2A1 (Hsa)
- slc2a1a (solute carrier family 2 member 1a): implicated via orthology, IEA based on SLC2A1 (Hsa)

Disease: glucose transporter type 1 deficiency syndrome
A glucose metabolism disease characterized by deficient glucose transport over the blood-brain barrier and reduced glucose availability in the central nervous system that has material basis in mutation in the SLC2A1 gene on chromosome 1p34.2.
Identifier: DOID:0070560
Synonyms: Glucose transport defect, blood-brain barrier; glucose transporter protein syndrome; Glucose transporter type1 (GLUT-1) deficiency; GLUT1 deficiency syndrome; GLUT1DS; PROGRESSIVE EXTRAPYRAMIDAL MOVEMENT DISORDER
Parent terms: is a autosomal genetic disease; is a syndrome; is a glucose metabolism disease
Child terms with annotated genes: glucose transporter type 1 deficiency syndrome 1 (2); dystonia 9 (2); glucose transporter type 1 deficiency syndrome 2 (2)
